secretion of lysosomal enzymes
Rattus norvegicus, Gene Ontology annotations

The controlled release of lysosomal enzymes by a cell.

Identifier: GO:0033299
Parent terms: is a protein secretion
Aspect: biological process
Evidence codes: IBA biological aspect of ancestor; ISO sequence orthology

Genes annotated directly (2):
- Nagpa (N-acetylglucosamine-1-phosphodiester alpha-N-acetylglucosaminidase): acts upstream of or within, ISO | involved in, IBA
- Pikfyve (phosphoinositide kinase, FYVE-type zinc finger containing): involved in, ISO

Genes annotated directly: acts upstream of or within, ISO (6):
Bloc1s3, M6pr, Gnptab, Hps1, Lyst, AABR07028902.1
